Transcription factor: ADNP2 (ADNP homeobox 2)
Species: Homo sapiens
Database: ChEA3 tissue library, muscle
Content: genes co-expressed with the factor in samples of this tissue

Co-expressed genes (300):
YWHAZ, NONO, SS18, YWHAQ, RBM12, RBMS1, CAPRIN1, DHX9, SPIN1, ZNF286A, MSH6, ARL5B, MAPRE1, KDM5B, DHX15, SINHCAF, SRSF3, LRRC1, MFHAS1, NUDT11, AKIRIN1, SUCO, IGF2BP3, NRAS, RYBP,
TRIM27, POGK, IGF2BP2, CAND1, XRCC5, SCRN1, RBM15B, RCC2, IGF2BP1, HDAC2, KIAA0753, STARD3NL, PPP4R1, NIPSNAP1, CDC23, HNRNPK, MEX3C, SAE1, SGPL1, BTG3, FOXO3B, SLC36A4, XPO5, RNF4, SUPT16H,
PITPNB, CHD4, LUZP1, TET3, ZNF697, SMARCC1, PRMT6, KDM1A, TDG, TMPO, DCAF7, HS2ST1, DZIP1L, ROBO1, LDAH, SPINDOC, VPS35, TMEM183A, KPNA2, TUBB, ILF2, KHDRBS1, HNRNPC, AEN, GTF3C4,
EML4, JADE3, MTA2, CTNND1, SET, MEX3A, MAPK1IP1L, FUBP3, PRPSAP2, LPIN2, DUSP12, SMARCE1, VGLL4, FBXO7, SND1, FSCN1, TRAFD1, KIF2A, CDCA7L, BUB1, CBX4, TLNRD1, TGIF2, DLG3, PTPN9,
KPNB1, SH3BP4, SV2A, HMGB3, GMPS, PHTF1, ZC4H2, PANK3, RNF145, NAP1L1, SFPQ, FGD1, ZDHHC13, WWC2, HMGN1, KIF23, CBL, NUDT21, ODF2, MTPN, PLEKHA8, DIP2B, LDHB, B3GNT2, SPIN4,
STX3, GNB1, SMARCAD1, SPTAN1, VCL, EHD4, MAP9, ZSCAN12, CTBP2, RFWD3, TP53BP2, SEPTIN2, LMNB1, CDK14, FUBP1, GATAD2A, BUB1B, CPSF3, GID8, MASTL, CCNE1, SALL2, WAC, ENTPD4, XRN2,
PGAM1, KCNMB4, KCTD15, FAM169A, MATR3, SKA2, PAICS, ZBTB5, SLC38A1, ARCN1, MARCKSL1, SMARCD1, PKN2, DNMT3B, PTBP3, GDI2, MACROH2A2, DNAJA1, SOWAHC, TUSC3, SRC, RP11-382A20.3, SEPTIN8, CHSY1, TRIM28,
CAD, SMARCA5, HMGXB4, SPRING1, NCS1, TCF20, PPIA, XPNPEP1, ZC2HC1A, TEDC2, CDH2, NT5DC2, TSPYL4, COPB1, SFXN1, HNRNPR, RBBP8, HIC2, CCNJ, PTBP1, DENND5A, TRIM44, CREB3L2, SEPTIN6, AGPAT4,
ATAD2, NASP, PCDH7, CCNJL, SEPTIN7, CDCA4, TCF3, SPECC1L, MSH2, WEE1, SRSF7, TRPC1, KLHL9, AJUBA, CAPZA1, FBXL19, CTNNB1, DCTN5, ARMCX2, SMC2, TYMS, TPX2, ARF3, MSANTD3-TMEFF1, EZH2,
DIPK2A, SLC71A1, GATA6, ARHGAP39, KLHL42, USP6NL, WDHD1, GLI3, ELAVL1, VAV2, ANLN, KIF18A, UNC119, FERMT1, STMN1, TARS1, ZNF711, TDP1, SLBP, ZIK1, SF3B2, WLS, CMTM4, PITPNA, WDR45B,
CBX2, NOL4L, WASF1, MED1, RMI2, E2F3, HNRNPF, LRRC42, IPO9, SMARCA4, AGBL5, MYO9B, SIKE1, TEAD2, ETV1, C18orf54, CPSF6, BRSK1, CSTF2, VANGL2, KCTD10, ABI2, CDC25C, N4BP2, ZNF618,
ZNF887P, ERI1, NUP93, ERF, PAPOLA, NINL, NECAP1, MEX3D, EZR, NEK3, CYTH2, CTNNA1, SF3B1, CELSR3, SLC37A3, SAMTOR, SMC3, ELOVL4, C3orf52, SLC31A1, RAI14, FANCF, PLK4, DBF4, CCNB2
